Organism: Homo sapiens
Source: DisGeNET, all sources
Class: Neoplastic Process

Score 0.3 or more (2):
- PAX3 (paired box 3)
- MAML3 (mastermind like transcriptional coactivator 3)

Score below 0.1, mostly text-mined (9):
- IDH2 (isocitrate dehydrogenase (NADP(+)) 2)
- KIT (KIT proto-oncogene, receptor tyrosine kinase)
- AKT1 (AKT serine/threonine kinase 1)
- EGFR (epidermal growth factor receptor)
- ERBB2 (erb-b2 receptor tyrosine kinase 2)
- IDH1 (isocitrate dehydrogenase (NADP(+)) 1)
- CD99 (CD99 molecule (Xg blood group))
- VEGFA (vascular endothelial growth factor A)
- SMUG1 (single-strand-selective monofunctional uracil-DNA glycosylase 1)

Disease: Sinonasal undifferentiated carcinoma
UMLS: C1710096
